# austinol biosynthetic process

Organism: Aspergillus nidulans FGSC A4
Source: Gene Ontology annotations
Aspect: biological process
Evidence codes: IBA biological aspect of ancestor; IMP mutant phenotype

The chemical reactions and pathways resulting in the formation of austinol.

Genes annotated directly (14):
- ANIA_02645 (uncharacterized protein): involved in, IBA
- ANIA_11214 (uncharacterized protein): involved in, IBA | acts upstream of or within, IMP PMID:22329759
- ausC: acts upstream of or within, IMP PMID:22329759
- ausD: acts upstream of or within, IMP PMID:22329759
- ausE: acts upstream of or within, IMP PMID:22329759
- ausF: involved in, IBA
- ausG: acts upstream of or within, IMP PMID:22329759
- ausH: involved in, IBA | acts upstream of or within, IMP PMID:22329759
- ausI: acts upstream of or within, IMP PMID:22329759
- ausK: acts upstream of or within, IMP PMID:22329759
- ausM: acts upstream of or within, IMP PMID:22329759
- ausN: acts upstream of or within, IMP PMID:22329759
- ausS: involved in, IBA
- sumO (SUMO family protein SMT3): acts upstream of or within, IMP PMID:18978088

Identifier: GO:1900560
Synonyms: austinol anabolism; austinol biosynthesis; austinol formation; austinol synthesis
Parent terms: is a biosynthetic process
